# toll-like receptor 7 signaling pathway

Organism: Xenopus tropicalis
Source: Gene Ontology annotations
Aspect: biological process
Evidence codes: IBA biological aspect of ancestor

The series of molecular signals initiated by a ligand binding to the endolysosomal toll-like receptor 7.

Genes annotated directly (2):
- unc93b1 (unc-93 homolog B1, TLR signaling regulator): involved in, IBA
- tlr7 (toll like receptor 7): involved in, IBA

Identifier: GO:0034154
Synonyms: TLR7 signaling pathway; toll-like receptor 7 signalling pathway
Parent terms: is a endolysosomal toll-like receptor signaling pathway
